microRNA set: RBMY1B
Species: Homo sapiens
Database: miEAA, miRTarBase mature

microRNAs (3):
hsa-miR-3121-5p, hsa-miR-570-3p, hsa-miR-5585-3p
